Organism: Homo sapiens
Source: GenCC gene-disease validity submissions

Genes (1):
- ZAP70 (zeta chain of T cell receptor associated protein kinase 70): strong (autosomal recessive, PanelApp Australia) PMID:8124727 PMID:8202712

Disease: autoimmune disease, multisystem, infantile-onset, 2
Identifier: MONDO:0014861
